Gene set: PMC10042888-41467 2023 37211 MOESM9 ESM.xlsx-F6b Protein Down-genesymbol Deg
Species: Homo sapiens
Database: Enrichr library Rummagene signatures
Study: PMC10042888
Set type: gene sets mined from supplementary tables of open-access papers
Resource: https://rummagene.com/

Labelled down (49):
- SMC6 (structural maintenance of chromosomes 6)
- KCTD14 (potassium channel tetramerization domain containing 14)
- HID1 (HID1 domain containing)
- GNAI1 (G protein subunit alpha i1)
- NSFL1C (NSFL1 cofactor)
- UBR7 (ubiquitin protein ligase E3 component n-recognin 7)
- PRR14 (proline rich 14)
- THAP11 (THAP domain containing 11)
- TRIM2 (tripartite motif containing 2)
- SACK1F (scaffolding CK1 anchoring protein F)
- CEP135 (centrosomal protein 135)
- BBS7 (Bardet-Biedl syndrome 7)
- PHYHD1 (phytanoyl-CoA dioxygenase domain containing 1)
- NMT2 (N-myristoyltransferase 2)
- SBF2 (SET binding factor 2)
- THAP12 (THAP domain containing 12)
- CCDC97 (coiled-coil domain containing 97)
- HMGN5 (high mobility group nucleosome binding domain 5)
- TANGO6 (transport and golgi organization 6 homolog)
- MEN1 (menin 1)
- RALGAPA1 (Ral GTPase activating protein catalytic subunit alpha 1)
- DAPK2 (death associated protein kinase 2)
- CEP68 (centrosomal protein 68)
- ANP32E (acidic nuclear phosphoprotein 32 family member E)
- GTF2A1 (general transcription factor IIA subunit 1)
- ZC2HC1A (zinc finger C2HC-type containing 1A)
- ARID4A (AT-rich interaction domain 4A)
- PLCB1 (phospholipase C beta 1)
- GSTP1 (glutathione S-transferase pi 1)
- ARHGAP28 (Rho GTPase activating protein 28)
- DLG3 (discs large MAGUK scaffold protein 3)
- CBX1 (chromobox 1)
- PRKAB2 (protein kinase AMP-activated non-catalytic subunit beta 2)
- GGT7 (gamma-glutamyltransferase 7)
- PRPSAP1 (phosphoribosyl pyrophosphate synthetase associated protein 1)
- NTHL1 (nth like DNA glycosylase 1)
- SNX15 (sorting nexin 15)
- FLYWCH2 (FLYWCH family member 2)
- PLPBP (pyridoxal phosphate binding protein)
- CEP250 (centrosomal protein 250)
- CLMN (calmin)
- NGLY1 (N-glycanase 1)
- PHC1 (polyhomeotic homolog 1)
- SOS2 (SOS Ras/Rho guanine nucleotide exchange factor 2)
- EPB41L1 (erythrocyte membrane protein band 4.1 like 1)
- ATG2B (autophagy related 2B)
- PAFAH1B3 (platelet activating factor acetylhydrolase 1b catalytic subunit 3)
- PDE2A (phosphodiesterase 2A)
- MYO18A (myosin XVIIIA)
